# muscularis mucosa of pelvic urethra of female

Organism: Mus musculus
Source: Alliance of Genome Resources curated wild-type expression
Aspect: anatomical structure

The muscularis mucosa of pelvic urethra of female (mmplur) (TS:25-TS:28) is a thin, discontinuous layer comprised of wisps of smooth muscle, located between the lamina propria and the submucosa. Expresses markers of smooth muscle including ACTA2-protein and smooth muscle alpha actin (Acta2), desmin and actin.

Genes expressed here (8):
- Tet1 (tet methylcytosine dioxygenase 1): (TS25, RNA in situ) PMID:23920106; (TS28, RNA in situ) PMID:23920106
- Mbd4 (methyl-CpG binding domain protein 4): (TS25, RNA in situ) PMID:23920106
- Pms2 (PMS1 homolog2, mismatch repair system component): (TS28, RNA in situ) PMID:23920106; (TS25, RNA in situ) PMID:23920106
- Dnmt3b (DNA methyltransferase 3B): (TS25, RNA in situ) PMID:23920106
- Mlh1 (mutL homolog 1): (TS25, RNA in situ) PMID:23920106; (TS28, RNA in situ) PMID:23920106
- Tet2 (tet methylcytosine dioxygenase 2): (TS28, RNA in situ) PMID:23920106; (TS25, RNA in situ) PMID:23920106
- Acta2 (actin alpha 2, smooth muscle, aorta): (TS25, RNA in situ) PMID:21905163
- Dnmt3a (DNA methyltransferase 3A): (TS25, RNA in situ) PMID:23920106

Further genes annotated to more specific terms (27):
Snai1 Ptk2 Wnt5a Dnmt1 Kdm1a Rspo3 Twist2 Wnt9a Eaf2 Fzd7 Pelo Itga4 Jag1 Pdgfrb Rac1 Wnt2 Snai2 Zeb2 Axin2 Rspo2 Ror1 Rgs5 Actg2 Wnt2b Rspo4
Wnt5b Ets1

Identifier: EMAPA:36111
Parent terms: part of mesenchymal layer of pelvic urethra of female
Child terms with annotated genes: muscularis mucosa of dorsal pelvic urethra of female (28); muscularis mucosa of ventral pelvic urethra of female (28)
